Phenotype: increased circulating homocysteine level
Species: Mus musculus
Database: Mouse Genome Informatics, Mammalian Phenotype annotations of single-gene genotypes
Description: greater amount in the blood of sulfur-containing alpha-amino acid found in the plasma; blood levels are regulated by folic acid, vitamin B6 and vitamin B12
Identifier: MP:0012335
Synonyms: increased blood serum homocysteine level
Parent terms: is a abnormal circulating homocysteine level; is a increased circulating amino acid level

Genes whose perturbation gives this phenotype (13):
- Mtrr (5-methyltetrahydrofolate-homocysteine methyltransferase reductase): Mtrr<Gt(XG334)Byg>/Mtrr<Gt(XG334)Byg> PMID:17369066
- Mtr (5-methyltetrahydrofolate-homocysteine methyltransferase): Mtr<tm1Lcb>/Mtr<+> PMID:11158293
- Chdh (choline dehydrogenase): Chdh<em1Rmps>/Chdh<em1Rmps> PMID:31255657
- Qdpr (quinoid dihydropteridine reductase): Qdpr<tm1Lex>/Qdpr<tm1Lex> PMID:25240194
- Mmachc (methylmalonic aciduria cblC type, with homocystinuria): Mmachc<Gt(AZ0348)Wtsi>/Mmachc<+> PMID:24889031
- Cth (cystathionine gamma lyase): Cth<tm1Liwu>/Cth<tm1Liwu> PMID:18948540; Cth<tm1Liwu>/Cth<+> PMID:18948540; Cth<tm1Iish>/Cth<tm1Iish> PMID:20566639; 1 more
- Slc38a3 (solute carrier family 38, member 3): Slc38a3<m1Ingm>/Slc38a3<m1Ingm> PMID:26490457
- Slc46a1 (solute carrier family 46, member 1): Slc46a1<tm1Hija>/Slc46a1<tm1Hija> PMID:19204075
- Cbs (cystathionine beta-synthase): Cbs<tm1Unc>/Cbs<tm1Unc> PMID:15386278; Cbs<tm1Unc>/Cbs<+> PMID:10993757; Cbs<tm1Unc>/Cbs<tm1Unc> PMID:19204075; 3 more
- Mthfr (methylenetetrahydrofolate reductase): Mthfr<tm1Rzn>/Mthfr<tm1Rzn> PMID:11181567; Mthfr<tm1Rzn>/Mthfr<+> PMID:11181567; Mthfr<tm1Rzn>/Mthfr<tm1Rzn> PMID:19204075; 2 more
- Hcfc1 (host cell factor C1): Hcfc1<em1Poche>/Y PMID:35013307
- Folr1 (folate receptor alpha): Folr1<tm1Fnn>/Folr1<+> PMID:10508523
- Cd320 (CD320 antigen): Cd320<Gt(CC0426)Wtsi>/Cd320<Gt(CC0426)Wtsi> PMID:23430977
